Disease: GNAO1-related developmental delay-seizures-movement disorder spectrum
Species: Homo sapiens
Database: Orphanet rare diseases and associated genes
Description: A rare genetic neurological disorder characterized by a phenotypic spectrum of mild to severe developmental delay and hypotonia, variably associated with intellectual disability, early-onset seizures, and movement disorders, such as dystonia, ataxia, chorea, and dyskinesia. Brain imaging may show delayed myelination, thin corpus callosum, or cerebral atrophy.
Identifier: ORPHA:592564
Parent terms: is a Monogenic disease with epilepsy; is a Rare genetic hyperkinetic movement disorder; is a Rare syndromic intellectual disability without multiple congenital anomalies/dysmorphic syndrome; is a Syndromic genetic disorder with strabismus; is a Rare hyperkinetic movement disorder

Associated genes (1):
- GNAO1 (G protein subunit alpha o1): disease-causing germline mutation(s), PMID:29758257
